Therapeutic Target Database, clinical trial target

Drugs by highest clinical status
Phase 1: NJA-730
Investigative: ISIS 19213; ISIS 19211; ISIS 19220; ISIS 19219; ISIS 19221; ISIS 19218; ISIS 19217; ISIS 19212

Function: Transduces TRAF6- and MAP3K8-mediated signals that activate ERK in macrophages and B cells, leading to induction of immunoglobulin secretion. Receptor for TNFSF5/CD40LG.
Class: mRNA target
Synonyms: Tumor necrosis factor receptor superfamily member 5 (mRNA); TNFRSF5 (mRNA); CDw40 (mRNA); CD40L receptor (mRNA); Bp50 (mRNA); B-cell surfaceantigen CD40 (mRNA); B-cell surface antigen CD40 (mRNA)
Gene: CD40
Target: CD40 messenger RNA (CD40 mRNA)
